Organism: Mus musculus
Source: ChIP-Atlas target genes
Method: ChIP-seq peaks within 1 kb of the transcription start site, averaged over public experiments; at most 1,000 genes are listed

Genes ranked by mean peak score (20):
Asmt Crebzf Sfi1 Rps29 Sspn Oasl1 Clcn4 Vmn2r4 Npm2 Mettl14 Awat2 Dux Tmem267 Naa15 Fbxo4 Tcte3 Dynlt2a2 Dynlt2a3 Ermard Srsf3

Factor: Srsf1 (serine and arginine-rich splicing factor 1)
